GO term: meiotic spindle assembly
Species: Mus musculus
Database: Gene Ontology annotations
Description: The aggregation, arrangement and bonding together of a set of components to form the spindle that contributes to the process of meiosis.
Identifier: GO:0090306
Synonyms: spindle assembly involved in meiosis
Parent terms: is a meiotic spindle organization; is a spindle assembly; part of meiotic chromosome segregation
Child terms with annotated genes: spindle assembly involved in female meiosis (13)
Aspect: biological process
Evidence codes: IMP mutant phenotype

Genes annotated directly (5):
- Asb7 (ankyrin repeat and SOCS box-containing 7): acts upstream of or within, IMP PMID:33251222
- Aspm (abnormal spindle microtubule assembly): acts upstream of or within, IMP (occurs in oocyte) PMID:23152892
- Golga2 (golgin A2): involved in, IMP PMID:21552007
- Washc1 (WASH complex subunit 1): involved in, IMP PMID:24998208
- Washc5 (WASH complex subunit 5): involved in, IMP PMID:24998208

Further genes annotated to more specific terms (13):
- Aurka (aurora kinase A)
- Ccnb2 (cyclin B2)
- Cenpe (centromere protein E)
- Dcaf13 (DDB1 and CUL4 associated factor 13)
- Ddb1 (damage specific DNA binding protein 1)
- Fbxo5 (F-box protein 5)
- Ndc80 (NDC80 kinetochore complex component)
- Pten (phosphatase and tensin homolog)
- Septin1 (septin 1)
- Ska1 (spindle and kinetochore associated complex subunit 1)
- Ska2 (spindle and kinetochore associated complex subunit 2)
- Ska3 (spindle and kinetochore associated complex subunit 3)
- Wapl (WAPL cohesin release factor)
